Motor Cortex-cluster-RORB+ PTPN3+ Layer 2-3 Glutamatergic Neuron
Homo sapiens, Enrichr library Azimuth 2023

Set type: marker genes of a cell type
Resource: https://azimuth.hubmapconsortium.org/

Genes (9):
RMST, GRIA1, POU6F2, GRM1, NTNG1, PEX5L, GULP1, PTPN3, COL5A2
